Organism: Homo sapiens
Source: Enrichr library DisGeNET
Set type: genes associated with a disease
Resource: https://www.disgenet.org

Genes (15):
CYP2D6, EPHB1, GHRH, GNA12, GRN, GUCY2C, IGF2, IGFBP1, IGFBP2, MEN1, NOTCH1, PPY, SDHD, SLC6A2, SST

Gene list: Malignant Carcinoid Syndrome
